Organism: Drosophila melanogaster
Source: FlyBase phenotype annotations (phenotypic class, or the anatomical structure affected)

Genes whose perturbation gives this phenotype (2):
- Nmnat (Nicotinamide mononucleotide adenylyltransferase): Nmnat<2> (somatic clone) PMID:34384519
- Wnk (Wnk kinase): Wnk<G1286> (somatic clone) PMID:34384519

Further genes annotated to more specific terms (13):
btv fd3F iav INPP5E insc nan nompC Oseg4 pain PRL-1 rempA Tmc Uch

Phenotype: adult mechanosensory neuron
Any adult neuron that is capable of some detection of mechanical stimulus that is part of sensory perception.
Identifier: FBbt:00051420
Parent terms: is a mechanosensory neuron; is a adult sensory neuron
Child terms with annotated genes: mechanosensory neuron of leg campaniform sensillum (1); adult thoracic mechanosensory chaeta neuron (2); mechanosensory neuron of adult head bristle (1); mechanosensory neuron of labellum (2); adult chordotonal neuron (9)
